DisGeNET Gene-Disease Associations
Organism: Homo sapiens
Source: Harmonizome
Gene-disease associations sourced from curated repositories, GWAS catalogues, animal models and the scientific literature

ABCB6, CRP, IL10, IL12B, SERPINF2, SPESP1 (Fungemia)
ARSA, ERCC2, PSAP (Metachromatic Leukodystrophy Variant)
CRYBB2 (Congenital Membranous Cataract)
ACVR2B, ZIC3 (Left-Right Axis Malformations)
HLA-DRB1, NDEL1, NOD2, RBM45 (Iritis)
CIP2A, MYC, OFD1 (Dandy Walker Variant)
CEBPZ, GCLC, IL4, UGCG (Delayed Ischaemic Neurological Deficit)
CXCL8, GDF15 (Acute Hypercapnic Respiratory Failure)
CYP2E1, ST8SIA4, TUG1 (Respiratory System Cancer; An organ system cancer located_in the respiratory system that is characterized by uncontrolled cellular proliferation in the respiratory tract. (Human Disease Ontology, DOID_0050615))
GATA6, TGFBR1, TGFBR2 (Familial Bicuspid Aortic Valve)
PDE4D, PRKAR1A, SLC25A24 (Congenital Craniofacial Dysostosis)
GPX4 (Widened Sacrosciatic Notch)
PLAT, PLAU (Cholesterol Embolism; A vascular disease that is characterized by blood vessel obstruction resulting from the release of cholesterol from the inside of blood vessels along the bloodstream. (Human Disease Ontology, DOID_1461))
ETV6, KLRB1, KLRC2, MMP9, TACR3 (Postnatal Infection)
TBC1D24 (Progressive Myoclonic Epilepsy With Dystonia)
AKT2 (Hypoinsulinemic Hypoglycemia With Hemihypertrophy)
GGT1, GGTLC3, TREH (Radial-Renal Syndrome)
ALDH7A1 (Folinic Acid Responsive Seizure Syndrome)
ENTPD1, F11, SIRT3 (Inferior Vena Cava Stenosis)
SOX2 (Atypical Choroid Plexus Papilloma)
F5, PLAU, PROS1 (Septic Phlebitis, Sagittal Sinus)
FLNB (Fused Thoracic Vertebrae)
PHF1 (Malignant Chondroid Syringoma)
IHH (Broad Metacarpal Epiphyses; Increased side-to-side width of the metacarpal epiphyses. (Human Phenotype Ontology, HP_0006146))
MAPRE2, TUBB (Skin Creases)
KLK3 (Castration-Naive Prostate Carcinoma)
ALB, CUBN, NCAM1 (Light Chain Myeloma)
ALPK1 (Optic Nerve Oedema)
TFE3 (Fused Kidney)
CCL2, CCR2, PTX3 (Labyrinthitis; A inner ear infectious disease which involves inflammation of the labyrinths. (Human Disease Ontology, DOID_1468))
